abnormal epidermis suprabasal layer morphology
Mus musculus, Mouse Genome Informatics, Mammalian Phenotype annotations of single-gene genotypes

any structural anomaly of the suprabasal layer of the epidermis

Identifier: MP:0001233
Synonyms: abnormal suprabasal layer morphology
Parent terms: is a abnormal epidermal layer morphology
Child terms with annotated genes: absent suprabasal layer (1); disorganized suprabasal layer (2); thick epidermis suprabasal layer (1)

Genes whose perturbation gives this phenotype (11):
- Ripk4 (receptor-interacting serine-threonine kinase 4): Ripk4<tm1Pmh>/Ripk4<tm1Pmh> PMID:12194825
- Itgb4 (integrin beta 4): Itgb4<tm1Efu>/Itgb4<tm1Efu> PMID:8707838
- Chuk (conserved helix-loop-helix ubiquitous kinase): Chuk<tm1Mka>/Chuk<tm1Mka> PMID:10195896; Chuk<tm1Aki>/Chuk<tm1Aki> PMID:10195895; Chuk<tm1Ver>/Chuk<tm1Ver> PMID:10346820
- Tuft1 (tuftelin 1): Tuft1<tm1a(KOMP)Wtsi>/Tuft1<tm1a(KOMP)Wtsi> PMID:37716648
- Irf6 (interferon regulatory factor 6): Irf6<tm1Mjd>/Irf6<tm1Mjd> PMID:17041603
- Krt2 (keratin 2): Krt2<tm1a(KOMP)Wtsi>/Krt2<tm1a(KOMP)Wtsi> PMID:24751727
- Pkp1 (plakophilin 1): Pkp1<tm2d(KOMP)Wtsi>/Pkp1<tm2d(KOMP)Wtsi> PMID:27033150
- Ikbkg (inhibitor of kappaB kinase gamma): Ikbkg<tm1Mpa>/Ikbkg<+> PMID:10911992
- Plcd1 (phospholipase C, delta 1): Plcd1<tm1Tta>/Plcd1<tm1Tta> PMID:12805213
- Runx2 (runt related transcription factor 2): Runx2<tm1Mjo>/Runx2<+> PMID:18262513
- Krt10 (keratin 10): Krt10<tm1Tmm>/Krt10<tm1Tmm> PMID:8603923; Krt10<tm1Tmm>/Krt10<+> PMID:8603923; Krt10<tm2Tmm>/Krt10<tm2Tmm> PMID:15482487; 1 more

Further genes annotated to more specific terms (4):
Sav1, Dsg3, Lama3, Cd109
